# negative regulation of MDA-5 signaling pathway

Organism: Sus scrofa
Source: Gene Ontology annotations
Aspect: biological process
Evidence codes: IEA electronic annotation; ISS sequence or structural similarity

Any process that stops, prevents, or reduces the frequency, rate or extent of the series of the MDA-5 signaling pathway.

Genes annotated directly (3):
- DHX58 (DExH-box helicase 58): involved in, IEA
- RIOK3 (RIO kinase 3): involved in, IEA
- TKFC (triokinase and FMN cyclase): involved in, IEA; ISS

Identifier: GO:0039534
Synonyms: negative regulation of IFIH1 signaling pathway; negative regulation of MDA-5 signalling pathway; negative regulation of MDA5 signaling pathway; negative regulation of melanoma differentiation-associated gene 5 signaling pathway
Parent terms: is a negative regulation of cytoplasmic pattern recognition receptor signaling pathway; is a regulation of MDA-5 signaling pathway
Regulates: negatively regulates MDA-5 signaling pathway
